Tonsil-L1-Monocyte/macrophage
Homo sapiens, Enrichr library Azimuth 2023

Set type: marker genes of a cell type
Resource: https://azimuth.hubmapconsortium.org/

Genes (9):
VNN1, STAB1, CD163, TCN2, SULT1C2, FPR3, RTN1, VCAN, CD163L1
